Organism: Caenorhabditis elegans
Source: WormBase anatomy annotations

Genes expressed here (22):
- glr-8 (Ionotropic glutamate receptor L-glutamate and glycine-binding domain-containing protein): WBPaper00004567; WBPaper00060815 | enriched, WBPaper00065841
- rig-6 (Contactin rig-6): WBPaper00033047 | enriched, WBPaper00061651
- tba-2 (Tubulin alpha-2 chain): WBPaper00001859
- nlp-3 (Neuropeptide-Like Protein): WBPaper00004975; WBPaper00056096 | enriched, WBPaper00061651; WBPaper00065841
- F41C3.8 (MARVEL domain-containing protein): WBPaper00005281 | enriched, WBPaper00065841
- glr-7 (GLutamate Receptor family (AMPA)): WBPaper00004567 | enriched, WBPaper00061651; WBPaper00065841
- exc-7 (RRM domain-containing protein): WBPaper00058767 | enriched, WBPaper00065841
- ceh-34 (Homeobox protein ceh-34): WBPaper00037049; WBPaper00060123 | enriched, WBPaper00061651; WBPaper00065841
- ser-7 (G-protein coupled receptors family 1 profile domain-containing protein): WBPaper00026843 | enriched, WBPaper00061651; WBPaper00065841
- ceh-2 (Homeobox protein ceh-2): WBPaper00005973; WBPaper00060123; WBPaper00060815 | enriched, WBPaper00061651; WBPaper00065841
- tbx-2 (T-box protein 2): WBPaper00006381 | enriched, WBPaper00061651
- idpp-15 (Intrinsically disordered protein, expressed in pharynx 15;Prion-like-(Q/N-rich)-domain-bearing protein): WBPaper00002318
- gon-14 (HAT C-terminal dimerization domain-containing protein): WBPaper00024213
- K05B2.2 (RAB6-interacting golgin;Ras-associating domain-containing protein): uncertain, WBPaper00044287
- inx-9 (Innexin): WBPaper00034741
- pnc-1 (nicotinamidase): WBPaper00045161
- unc-17 (Vesicular acetylcholine transporter unc-17): WBPaper00049020
- gpa-1 (Guanine nucleotide-binding protein alpha-1 subunit): WBPaper00060815
- ric-19 (Resistance to inhibitors of cholinesterase protein 19): WBPaper00004371
- gar-3 (Muscarinic acetylcholine receptor gar-3): WBPaper00024250
- ahr-1 (Aryl hydrocarbon receptor protein 1): WBPaper00013450
- pros-1 (Homeobox protein prospero homolog 1): WBPaper00060123 | enriched, WBPaper00061651; WBPaper00065841

Genes expressed here: WBPaper00060123 (14):
ceh-30 ceh-38 ceh-89 ceh-88 ceh-41 ceh-100 ceh-48 ceh-39 ceh-21 ceh-58 ceh-82 ceh-7 ceh-44 ceh-74

Genes expressed here: enriched, WBPaper00061651 (103):
snb-1, ZK154.6, W02A2.9, C12D12.3, flcn-1, fkh-9, C15H9.9, ari-1.2, dyn-1, fipr-2, hmg-1.1, cdc-48.2, rab-3, rpl-35, gpcp-1, sgt-1, C24A3.2, nssp-57, let-858, hecd-1, trh-1, vha-19, eat-6, cka-2, nssp-70,
T23B5.3, apl-1, T25F10.3, nkb-3, unc-68, lgc-40, cla-1, Y40C5A.4, R31.2, shw-3, sdpn-1, dmd-6, ajm-1, dnj-19, ctn-1, cpx-1, ari-1.1, DH11.5, C08G9.1, osta-3, F40H3.1, F57G12.1, kpc-1, vha-12, magu-3,
unc-1, T11G6.4, dcp-66, clik-3, srdf-3, gst-5, nkb-1, D1086.2, npr-26, M176.5, ari-1.3, kcc-2, let-19, W03G11.4, vha-13, obr-3, lim-9, unc-41, anc-1, B0228.7, cah-3, rps-21, AH9.6, hrpr-1, T07C4.3,
nhr-135, T02E9.5, vha-8, dre-1, tsct-1, F47F2.1, ZC21.10, nhr-88, skih-2, nadk-1, rplp-0, anat-1, F57A8.1, nhr-1, dnj-25, snt-3, htrl-1, F42C5.9, ras-1, unc-119, shw-1, swsn-7, akt-2, cnx-1, ssp-28,
rplp-2.2, pkc-2, pugs-6

Genes expressed here: enriched, WBPaper00061651; WBPaper00065841 (54):
adah-1, C06G3.3, C34B4.3, C37C3.12, C46C2.3, C54E4.4, clec-258, cpna-4, crim-1, D1053.3, egl-36, eya-1, F13H10.1, F13H10.6, F14B6.2, F16F9.1, F26F2.8, F28F5.4, F29B9.5, F48A9.2, fax-1, flp-34, glb-9, glr-9, gpx-1,
gsr-1, H03E18.2, hil-7, hot-3, idpp-10, ins-10, kcnl-3, kin-36, lgc-58, mapk-15, ncam-1, nlp-7, nssp-22, nssp-41, pqn-36, rig-3, rig-5, srg-42, T07D4.2, tag-120, twk-14, twk-30, ubc-17, uig-1, vamp-8,
Y116A8B.4, Y116A8C.29, Y66D12A.24, Y9D1A.2

Genes expressed here: enriched, WBPaper00065841 (137):
abt-4, acr-19, amx-2, aqp-5, arrd-26, bath-37, bigr-1, C05D10.4, C08G5.6, C10E2.5, C13E3.1, C14H10.3, C50B8.4, C50B8.6, ceh-54, clec-175, clec-265, col-182, cpd-2, cyp-33C8, D2096.6, dct-16, degt-1, dhrr-1, dop-4,
F19C6.4, F23H12.3, F26E4.7, F28C6.5, F32D1.3, F40F9.10, F46C5.2, F49E11.2, F54D1.6, F55D12.5, F56C4.1, F56C9.8, F57G12.14, F58E6.11, fbxc-41, fbxc-57, flp-15, frpr-5, glb-16, glct-6, gldi-7, gur-3, irld-65, jkk-1, K02E10.6,
K07H8.11, K11E4.6, kcnl-1, kqt-1, lact-7, lat-1, let-522, lgc-1, lgc-13, lgc-14, lgc-15, lgc-17, lgc-18, lgc-19, lgc-29, lgx-1, lim-7, M7.8, mgl-1, nab-1, ncx-1, nhr-125, nhr-136, nhr-15, nhr-183,
nhr-186, nhr-194, nhr-213, nhr-275, nhr-35, nlp-79, nmgp-1, npr-20, npr-21, npr-27, npr-28, nsph-1.1, nssp-20, nssp-38, nxnr-1, pag-3, pde-5, pha-4, pho-8, piki-1, pqn-73, pqn-89, prhg-1, psd-1, R02E12.12,
R07B1.11, R07B1.13, R07B1.7, R10H10.4, R11G10.3, R13H4.7, rga-6, ser-5, srab-4, srb-12, srbc-18, srbc-19, srd-49, srd-51, srh-211, srr-4, str-125, syd-1, T05A7.6, T05C1.1, T13C2.2, T25F10.4, T27A1.2, tat-2, tsp-11,
tsp-13, vab-10, Y37D8A.16, Y44A6D.6, Y45F10D.2, Y47G6A.13, Y75B7AR.1, ZC443.2, ZK1010.8, ZK1320.13, ZK757.1, ztf-14

Structure: I3 neuron
Neuron class of one pharyngeal interneuron, anterior sensory.
Identifier: WBbt:0004742
Parent terms: is a pharyngeal interneuron; part of metacorpus
